# hemostasis

Organism: Homo sapiens
Source: Harmonizome dataset GO Biological Process Annotations 2015
Set type: biological process

The stopping of bleeding (loss of body fluid) or the arrest of the circulation to an organ or part. (Gene Ontology, GO_0007599)

Genes (469):
PIK3R2, SH2B1, ANO6, SYK, HPS6, IRF1, AKAP10, F11, TIMP1, KRAS, GP1BA, VCL, F3, SH2B2, APBB1IP, KCNMA1, SERPING1, PRCP, PDE3A, GNA15, CAPZA2, PLCG2, CD47, PPIL2, MFN2,
FYN, PIK3CG, LYST, CPB2, PDPK1, KCNMB2, GATA6, KLC2, IRAG1, ENPP4, CD244, F2RL1, RHOG, ATP2B3, SERPINA10, ITGAM, GNAI2, EHD1, KIF23, PFN1, CD9, VWF, MERTK, VAV3, ORAI1,
PLAT, ACTN4, DGKB, SIN3A, IFNA10, F5, STIM1, HRG, IFNA16, ANGPT2, HGF, DOK2, KIF22, CEACAM1, EHD3, WEE1, P2RY12, ANXA7, RACGAP1, JAM2, ALDOA, TGFB1, MAFK, GUCY1B1, SERPINC1,
RBSN, PTPRJ, PRKCQ, TBXA2R, NFE2, IFNA8, MMRN1, PIK3R6, PRKACA, F13A1, PROCR, VKORC1, DGKE, PRKCA, PLA2G4A, VEGFC, CDC42, GLG1, KCNMB3, GATA3, FLNA, TFPI2, THBS1, GP5, KIF4A,
SLC8A2, DOCK6, LCK, CEACAM6, TF, DOCK11, PDE9A, F2, KIF3A, PDE3B, RAB5A, MMP1, DAGLA, PAPSS2, GRB14, DOCK1, VAV1, RASGRP1, PDGFA, RASGRP2, ALB, CD84, SLC16A3, SLC8A1, ENTPD1,
LRP8, FLI1, KIF2B, F7, SLC7A11, MAPK1, NRAS, ATP2A3, PRKAR2B, ATP2B2, PF4, AK3, KLKB1, PSAP, SOD1, STX4, CEACAM8, DTNBP1, HSPA5, ITGB3, GNAT3, GPI, HPS4, CD2, CDK2,
CYP4F2, GRB2, FCER1G, SHC1, PIK3CA, VAV2, YES1, PTK2, APOB, ITGAL, SOS1, JAM3, CD36, VEGFD, FGA, WDR1, SLC7A5, KIF9, ESAM, SERPINA5, TP53, SLC7A7, PDE1B, CXADR, SIRPA,
F9, JAML, MGLL, GGCX, LAT, PDE5A, P2RY1, GNAQ, GUCY1A2, ITGB2, ITGA10, SELE, SH2B3, GNAI3, CAPZB, F2RL2, EHD2, ARRB2, GNA11, CDK5, ITPK1, GNG2, L1CAM, CFD, ITGA4,
PABPC4, KIF5A, PPIA, RAC2, RHOA, CLU, IFNA5, SELP, NOS2, APOA1, SLC7A10, KIF11, PLEK, KIF3B, GP6, TRPC3, GATA1, DGKQ, ADRA2A, ACTB, RCOR1, PRKACB, PTPN11, RAPGEF4, PECAM1,
P2RX1, MYB, PIK3CB, IFNA4, IGF1, LMAN1, SLC16A8, ADORA2A, SERPIND1, LYN, SLC7A8, SCG3, TRPC6, PDE11A, PROS1, TEK, PIK3R5, SELPLG, FGR, CD59, STXBP3, MAPK14, GNA12, VPS45, BLOC1S6,
F10, GNA14, RAPGEF3, ITGA3, SCUBE1, PRKCZ, HDAC2, ITGA6, FGG, KIF2A, CD44, HRAS, ANXA5, APP, PLG, FN1, CD48, HNF4A, PPBP, JAK2, CYP4F11, LCP2, KCNMB1, KIF18A, IFNB1,
ATP1B3, ADRA2B, DGKA, C4BPB, ZFPM2, CD177, HBD, KNG1, IFNA7, GNB1, SERPINF2, NBEAL2, SERPINB2, PRKAR1A, MAPK3, ITPR2, KIF4B, PRKCG, HPS5, GATA2, KIF15, PRTN3, ABCC4, ITPR3, SLC3A2,
CAV1, AKT1, ITGAV, NOS1, CD63, F8, KIF3C, PTPN6, ITGAX, DGKI, IFNA2, TREM1, GAS6, ITGB1, DOCK9, PRKCB, GP9, TUBA4A, RAF1, THBD, CAPZA1, IGF2, MAG, CFL1, ITGA2,
ZNF385A, HBB, PRKACG, RAP1B, TLN1, PROC, RAB27A, F2RL3, KIFAP3, SLC8A3, PRKAR2A, PTPN1, DGKD, F2R, HBG1, ATP2B1, DGKG, TGFB3, CAP1, KIF26A, GP1BB, KIFC1, SERPINA1, IFNA6, CSK,
RAD51C, JMJD1C, YWHAZ, GNAI1, TMSB4X, F12, THPO, RAP1A, ABL1, AKAP1, NOS3, SHH, PHF21A, SRC, FGB, CALU, PLAUR, SLC7A6, ATP2A1, F13B, PROZ, KDM1A, BCAR1, PDE10A, ZFPM1,
LAMP2, CABLES1, PRKG1, PDE2A, HBE1, KCNMB4, HBG2, SIRPG, VEGFB, TFPI, PLAU, SLC16A1, ANGPT1, MAFG, CD58, AVPR2, ITGA2B, BSG, RHOB, EFEMP2, PRKAR1B, ADRA2C, RAD51B, ARRB1, ITGA1,
ATP2A2, LEFTY2, ATP1B2, TRPC7, IFNA14, AP3B1, IFNA17, BRPF3, KLC1, OLR1, SLC7A9, SERPINE2, DGKZ, ACTN1, SERPINE1, PLCG1, ITGA5, ITPR1, PIK3R1, VEGFA, GATA4, CARMIL1, PTGIR, COL1A2, A2M,
RAC1, HABP4, DAGLB, PRKCE, KIF2C, TGFB2, INPP5D, TTN, PDGFB, LNPK, MPIG6B, PRKCH, HDAC1, F11R, GRB7, GNA13, CRK, GUCY1A1, ANGPT4, SPARC, SELL, MPL, PRKG2, HPS1, DOCK8,
IRF2, EGF, DGKK, SRGN, MAFF, COL1A1, HMG20B, PDE1A, ATP1B1, GATA5, CENPE, ACTN2, WAS, IFNA21, CBX5, DGKH, PRKCD, C1QBP, ATP2B4

Link: http://amigo.geneontology.org/amigo/term/GO:0007599
